Phenotype: abolished protein export from nucleus
Species: Schizosaccharomyces pombe
Database: PomBase single-locus phenotype annotations
Description: A cellular process phenotype observed in the vegetative growth phase of the life cycle in which protein export from the nucleus does not occur. Export of all proteins or a specific protein may be affected.
Identifier: FYPO:0001921
Synonyms: absent protein export from nucleus; protein export from nucleus abolished; protein export from nucleus abolished during vegetative growth
Parent terms: is a abnormal protein export from nucleus during vegetative growth; is a abolished nuclear export
Child terms with annotated genes: abolished protein export from nucleus during cellular response to hydroxyurea (1)

Genes whose perturbation gives this phenotype (4):
- crm1 (karyopherin/importin beta family nuclear export signal receptor Crm1): crm1-809 (amino_acid_mutation, Not assayed or wild type, microscopy) PMID:9368044
- msn5 (karyopherin): msn5::ura4+ (disruption, Null, microscopy) PMID:22496451
- oxs1 (oxidative stress transcription coactivator/ribosome recycling protein Oxs1): oxs1-I107S (amino_acid_mutation, Not assayed or wild type, microscopy) PMID:30181192; oxs1-L111W (amino_acid_mutation, Not assayed or wild type, microscopy) PMID:30181192; oxs1-L116F (amino_acid_mutation, Not assayed or wild type, microscopy) PMID:30181192; 1 more
- prz1 (calcineurin-responsive transcription factor Prz1): prz1-241-681 (partial_amino_acid_deletion, Not assayed or wild type, microscopy) PMID:22496451

Further genes annotated to more specific terms (1):
cdt2
